Organism: Homo sapiens
Source: miEAA, GO Annotations indirect mature

microRNAs (34):
hsa-miR-1343-3p, hsa-miR-1468-5p, hsa-miR-1976, hsa-miR-203a-3p, hsa-miR-23a-5p, hsa-miR-23b-5p, hsa-miR-3074-5p, hsa-miR-3182, hsa-miR-3199, hsa-miR-331-3p, hsa-miR-365a-5p, hsa-miR-365b-5p, hsa-miR-4279, hsa-miR-4643, hsa-miR-4722-3p, hsa-miR-4740-3p, hsa-miR-4766-5p, hsa-miR-486-3p, hsa-miR-498-5p, hsa-miR-5190, hsa-miR-532-5p, hsa-miR-615-3p, hsa-miR-642a-3p, hsa-miR-642b-3p, hsa-miR-6727-3p,
hsa-miR-6742-3p, hsa-miR-6747-3p, hsa-miR-6778-3p, hsa-miR-6783-3p, hsa-miR-6852-5p, hsa-miR-7152-5p, hsa-miR-8052, hsa-miR-939-3p, hsa-miR-99b-3p

microRNA set: serotonin secretion by platelet (GO:0002554)
